# GOBP_ERYTHROCYTE_HOMEOSTASIS

Organism: Homo sapiens
Source: MSigDB 2026.2.Hs, GO biological process

erythrocyte homeostasis

Members (115):
ABCB10 ACIN1 ACVR1B ACVR2A AHSP ALAS2 AMPD3 ANKRD54 ARNT ATP5IF1 BAP1 BRD1 CASP3 CDIN1 CDK5RAP3 CDK6 CEBPG DMTN DYRK3 EPAS1 EPO ETS1 FLVCR1 FOXO3 FTH1
FTL G6PD GATA1 GLRX5 GLUL HBA1 HBA2 HBB HBD HBE1 HBG1 HBG2 HBM HBQ1 HBZ HCLS1 HEATR3 HIF1A HIPK2 HMGB2 HMOX1 HOXA5 HSCB HSPA1A HSPA1B
HSPA9 ID2 IKZF1 INHA INHBA ISG15 JAK2 KAT7 KCNQ1 KDM1A KIT KLF1 KLF13 KMT2E LDB1 LYAR LYN MAFB MAPK14 MED1 MFHAS1 MIMS2 MIR221 MIR222 MIR486-1
MPIG6B MYB NCKAP1L NCOA4 NEMP1 P4HTM PLEK2 PRKDC PRMT1 PTPN2 RACGAP1 RCOR1 RHEX RPS14 RPS17 RPS19 RPS24 SELENOW SH2B3 SLC1A5 SLC25A38 SLC25A40 SLC25A5 SMIM1 SPI1
STAT1 STAT3 STAT5B TAL1 TGFBR3 TRIM58 TSPO2 UBA5 UFL1 VEGFA ZBTB7A ZFP36 ZFP36L1 ZFPM1 ZNF16

Exact source: GO:0034101
